# maintenance of transcriptional fidelity during transcription elongation by RNA polymerase II

Organism: Sus scrofa
Source: Gene Ontology annotations
Aspect: biological process
Evidence codes: IBA biological aspect of ancestor

Suppression of the occurrence of transcriptional errors, such as substitutions and/or insertions of nucleotides that do not correctly match the template base, during the process of transcription elongation from an RNA polymerase II promoter.

Genes annotated directly (1):
- POLR2I (RNA polymerase II subunit I): involved in, IBA

Identifier: GO:0001193
Synonyms: maintenance of transcriptional fidelity during DNA-dependent transcription elongation from RNA polymerase II promoter; maintenance of transcriptional fidelity during DNA-templated transcription elongation from RNA polymerase II promoter
Parent terms: is a maintenance of transcriptional fidelity during transcription elongation; part of transcription elongation by RNA polymerase II
